# a-HAUSP (USP7)

Organism: Homo sapiens
Source: Harmonizome dataset NURSA Protein Complexes
Set type: protein complex
Association: protein-protein complex associations by identification of protein in complex recovered using IP-MS
Measurement: protein complex by immuno-precipitation followed by mass spectrometry

Genes (334):
ACAA2, ACTA2, ACTB, ACTL6A, ACTL8, AFAP1, AIP, ALYREF, AP1B1, AP1S1, AP2B1, AP3S1, API5, ARB2A, ARCN1, ARHGAP28, ARHGAP9, ARHGEF2, ATP5F1A, B3GLCT, BACC1, BAG6, BAX, BCAS2, BHLHE40,
C19orf12, CAND1, CAPRIN1, CBX4, CBX8, CCAR1, CCAR2, CCT2, CCT3, CCT4, CCT5, CCT6A, CCT7, CCT8, CDC42EP4, CDC5L, CEP170, CHAMP1, CHD7, CHD8, CIZ1, CKAP5, CLASP1, CLASP2, CLTA,
CLTC, CNOT1, CNOT12, COIL, COPA, COPG1, COPZ1, CSTA, CYFIP1, DAXX, DCD, DCTN3, DDIT4, DDX17, DDX21, DDX3X, DDX46, DDX47, DDX5, DHX40, DIAPH1, DIDO1, DMAP1, DNAH1, DNMT1,
DYNC1H1, EEF1A2, EEF1D, EEF2, EHBP1L1, EHMT1, EIF2B4, EIF2S1, EIF3K, EIF4A2, EIF4G1, ELAVL1, ELF1, EMID1, EP400, ERCC6, ERCC6L, ERH, FASN, FBXO38, FILIP1, FIP1L1, FLNA, FMNL1, FNBP4,
GAPDH, GATAD2A, GATAD2B, GCN1, GIGYF2, GMPS, GTF2I, GTF2IRD1, GTF3C1, GTF3C5, GTSE1, H1-2, H2AZ2, H2BC6, H3C1, H4C15, HCFC1, HLTF, HNRNPA1, HNRNPA2B1, HNRNPC, HNRNPK, HNRNPM, HNRNPR, HNRNPU,
HSP90AA1, HSP90AB1, HSP90B1, HSPA1B, HSPA5, HSPA6, HSPA8, HSPA9, HSPB1, HSPD1, INF2, INTS1, KHDRBS1, KIF11, KIF20A, KIF22, KIF23, KIF2C, KPNA1, KPNB1, LCN1, LDHA, LMNA, LMNB1, LMNB2,
LOC643454, LONP1, LUZP1, LYZ, MAGED2, MAP2K2, MAP7, MATR3, MDC1, MED21, MED4, MGA, MISP, MKI67, MRE11, MRGBP, MSH2, MSH6, MTCL1, MYH9, MYL12B, MYL6, MYL6B, MYO18A, MZT2B,
NCOR1, NDRG1, NFATC2IP, NFRKB, NOLC1, NOP56, NPEPPS, NUCLEOLIN, NUMA1, NUP153, NUP54, NUP58, NUP93, PARN, PARP1, PATL1, PAXIP1, PCBP1, PCBP2, PCID2, PDS5A, PDXDC1, PHF8, PLIN3, PNN,
POLDIP3, POLR2A, PPIL4, PPM1G, PPP1R10, PRB3, PRKDC, PRPF4, PRPF40A, PRPF6, PRPH, PRRC2A, PRRC2C, PSMD2, PSME3, PTK2, PYCR1, PYCR2, QSER1, RACGAP1, RAD50, RANGAP1, RAVER1, RBM10, RBM15B,
RBM17, RBM25, RBM33, RBM39, RESF1, RFC2, RFC4, RFC5, RFX5, RIF1, RPL13, RPL24, RPL29, RPL3, RPL7A, RPL8, RPL9, RPLP0, RPLP1, RPLP2, RPP38, RPRD1B, RPRD2, RPS14, RPS16,
RPS19, RPS25, RPS3, RRM2, RRN3, RUVBL1, RUVBL2, RXRG, SART1, SART3, SCAF4, SCAF8, SCMH1, SCML2, SCRIB, SEC16A, SEPTIN9, SF3B1, SF3B2, SF3B6, SFPQ, SGSM2, SHTN1, SIN3A, SKP1,
SMARCA4, SMARCA5, SMARCC1, SMARCC2, SMC1A, SMC2, SMC3, SMC4, SNRNP200, SNRPD3, SPTAN1, SPTBN1, SRP14, SRRM2, STARD10, STRN4, SYMPK, TAF6, TAF9, TARDBP, TBL1XR1, TCOF1, TCP1, TFE3, THOC1,
TLE3, TLN1, TMPO, TNXB, TOP1, TOP2A, TOX3, TP53BP1, TPR, TRIM25, TRIM27, TRIM28, TRIP11, TUBA1A, TUBA3C, TUBB, TUBB2A, TUBB3, TUBB4B, U2SURP, UBA52, UBAP2L, USP15, USP7, VARS1,
VIM, VWA3A, WAPL, WASF2, WIZ, WNK1, ZC3H11A, ZFP91, ZMYND8
